mRNA dihydrouridine synthase activity (GO:0106414)
Mus musculus, miEAA, GO Annotations indirect mature

microRNAs (1):
mmu-miR-466i-3p
